Organism: Homo sapiens
Source: Enrichr library ARCHS4 TFs Coexp
Set type: genes whose expression correlates most with the named gene across public RNA-seq samples
Resource: http://amp.pharm.mssm.edu/archs4

Genes (299):
A2ML1 AADACL2 AADACL3 ABCA12 ABCC1 ABCC5 AC005336.4 ACKR3 ADGRF4 AHNAK2 AJUBA AKR1C2 AKR1C8 ALDH3B2 ALOX12B ALOX15B ALOXE3 ALS2CL AMOTL1 ANO1 ANXA8 ANXA8L1 AQP3 AREG ARHGEF34P
ARHGEF35 ARHGEF37 ARHGEF5 ARTN ASPRV1 ATP11B ATRN AWAT1 BICD2 BMAL2 BNC1 BNIPL BPIFC C1orf116 C22orf23 C5orf46 CALML3 CALML5 CAPN1 CAPNS2 CARD18 CASP14 CAST CAV2 CBLC
CD109 CD9 CDH3 CDSN CERS3 CES1 CLCA2 CLDN1 CLDN8 CLEC2A CLIP4 CLTB CNOT12 COL17A1 COL7A1 CPA4 CREG1 CRYBG1 CRYBG2 CST6 CSTA CTC-518B2.8 CTNNBIP1 CTNND1 CWH43
CXCL14 CYP4F11 DGAT2L6 DMKN DOCK9 DSC1 DSC2 DSC3 DSG1 DSG3 DSP DST DUOX1 DUOXA1 DUSP7 EFNB1 EMP1 ENDOU EPPK1 ERMP1 ESRP1 EVPL EXOC6B F11R FABP5P7
FAM110C FAM25A FAM25G FAT2 FERMT1 FGFBP1 FHIP1A FLG FLG2 FOXE1 FOXN1 FXYD3 FZD6 GABRE GALNT3 GAN GBP6 GCLC GJA1 GJB2 GJB3 GJB4 GJB5 GJB6 GLTP
GPNMB GPR87 GRHL1 GRHL2 GRHL3 GSDMA GSDMC GSTM1 HAS3 HEPHL1 HES2 HR IFFO2 IGFL3 IGSF3 IL20RB IL36RN IL37 IRF6 ITGA6 ITGB4 ITGB6 ITPKC IVL JAG1
JAG2 JUP KCNK7 KCTD11 KIAA1671 KIF13A KLF5 KLK10 KPLCE KPRP KRT1 KRT10 KRT14 KRT16 KRT16P3 KRT16P6 KRT17 KRT2 KRT5 KRT6A KRT6B KRT6C KRT75 KRT77 KRT79
LAD1 LAMA3 LAMB3 LAMC2 LCE1B LCE1C LCE1E LCE2A LCE2B LCE2C LCE2D LCE6A LGALS7 LGALS7B LIMA1 LIPK LIPM LORICRIN LPAR3 LTB4R LY6D LY6G6C LYPD3 MAGEA9 ME1
MICALL1 MMP10 MPZL2 MYO1B NCCRP1 NDFIP2 NDRG1 NECTIN1 NECTIN4 NET1 NFE2L2 NIPAL4 NPR2 OSMR OVOL1 PCYT1A PERP PGLYRP3 PGLYRP4 PIK3C2G PKP3 PLA2G4E PLA2G4F PLCH2 PLEK2
PNLIPRP3 POF1B PPL PPP1R13L PROM2 PRRG4 PSAPL1 PTGFRN PTHLH PTPRK RAB38 RAET1L RAPGEFL1 RARG RHOD RHOV RIPK4 RORA RP11-443P15.2 RPTN S100A14 S100A7 SACK1B SACK1C SACK1G
SACK1H SBSN SCEL SDC1 SDR16C5 SDR9C7 SEMA3F SEMA4B SERINC2 SERPINA12 SERPINB12 SERPINB13 SERPINB5 SFN SH3RF2 SLC10A6 SLC1A4 SLC38A2 SLC71A2 SLK SLURP1 SNAI2 SOST SOX15 SPINK5
SPRR1B SPRR4 SRXN1 ST6GALNAC2 STK24 TACSTD2 TANC1 TENM2 TFAP2A TGM1 THBD TINAGL1 TMEM45A TMEM79 TMPRSS11F TNS4 TPRG1 TRIM29 TUFT1 TWF1 UGT1A6 WFDC5 XG ZNF750

Gene list: TP63 human tf ARCHS4 coexpression
